HOXA1 (homeobox A1)
Homo sapiens, ChEA3 tissue library, pancreas

Content: genes co-expressed with the factor in samples of this tissue

Co-expressed genes (299):
CRISPLD1 IGFBP2 PDE11A FRZB RARB ISX HOXA4 CLIC6 ARHGAP42P2 GATA4 SOX21 CFAP77 C1QL2 SERPINF1 HOXB1 LRAT CBLIF TLCD4 CIMIP2B GFRA1 CLIC5 LL22NC03-24A12.9 CTXN1 SYNPR F8A2
FIGNL2 TMEFF1 ANKRD66 MAP3K19 SOX2 NR2F6 FOXJ1 PLPPR3 FREM2 CIMAP3 DRC1 IGDCC3 MAF GLB1 HABP2 HOXA5 IGF2 CYP26B1 BCAM NPY5R FZD2 RBM46 KLHL13 AKAP14 GALM
SAT1 PRM1 VRTN DIO1 MARCKS SERPINF2 EMID1 AC104131.1 C2orf69P3 GSTA3 WFIKKN1 FOXA1 LIFR RIMS4 SLC7A3 SBK1 SLC26A3 ART5 SLC17A8 HOXA3 HES1 SP8 CTD-2313D3.1 TUBB2B HNRNPA0
CFAP126 LHFPL1 SOX11 HS6ST2 UBD SSC4D WDR38 GUCA1A MOXD1 CNGA4 FAM171A2 CPZ TEX26 DSC2 ITM2A PCDH19 HOXA2 BMP3 NRXN3 RP11-364B14.3 PRR5-ARHGAP8 PRSS12 MYCL CD177 LAMA1
ZNF764 SLITRK2 PPP6R2P1 ADGRL3 CFAP100 APOE PLCL1 STK26 MDK AC096582.8 ITIH1 KEL PMEL WFDC2 RP5-961K14.1 HOXD1 PURG CRABP1 GALNT16 RAP2C GRIN3B HIC2 SMTNL2 OR2I1 KDM6A
CTD-2410N18.5 RP11-692N5.2 AMBP KRT8P36 NEFL TSPAN6 RHOU ZMYM3 DMRT3 GPC4 RAD1P2 CADM4 PPP1R3B MKRN4P FGB AC115115.4 AGR3 ABHD17AP6 CCDC60 MEX3D MSI1 FZD7 SPAG6 DYNLT5 LLGL1
NHLRC4 WDR86 ARID3B TYRO3 PGM5P4 ADAMTS7 GOLGA2P10 LRRC73 HOXC4 NIPSNAP1 TMEM178A ARMC3 ZFP36L2 SPMIP6 QPRT SINHCAF DLL1 SLC35A2 TEKT2 E2F5 GAL3ST3 LRRC4B ZNF474 RCOR2 ARID3A
FRAT1 GPC2 ACKR3 SLC15A2 ATP11B CTPS2 DPY19L3 PCDHB5 ECE1 STOX1 PSPH DUSP9 COL26A1 CASK TMEM47 TENT5B GDF3 IER5L ARSLP1 CCNJL GATA6 SOX3 TRAV18 PRMT2IP DBX1
AC009336.19 ACSS3 ZNF703 HOXC5 ARSL VWCE NRARP CH17-478G19.2 TMSB15A ADGRA3 HOXB2 CTD-2342I9.1 FSCN1P1 CST5 IRF2BPL NR6A1 PRKAB2 VPS37D PBX2 PARD6G LRCH2 DPYSL5 MTTP VANGL2 RPRM
VIPR2 AADACL4 AGPAT4 ADAMTS19 KCNJ4 CPXM1 ZBBX LRRN1 CLDN6 AMOT BAALC CYP26A1 AC234582.2 HNRNPLL WEE1 TRABD2B CFAP52 DCPH1 RPRML CAMK2D PCDHB2 PLTP CADM3 HOXD4 HPX
RP11-350D17.3 ARHGAP42 FAM162B RP11-235G24.2 ANKRD53 COL4A5 HEPH KRT19P1 CDX2 CERS4 CFAP276 PLEKHA8 DDAH2 NFE2L3 MFAP2 DCAF12L1 IGF2BP1 BCL7A MID1IP1 PRKG2 EBF4 SEMA6A IHH TSGA10IP FAM131B
LKAAEAR1 UGT3A1 ANGPT2 AC138647.1 ELFN1 HOXD3 CIB2 EPHB4 STOML3 OR5AW1P HES3 SERPINA11 C6orf118 C5 RIPK4 IGSF3 FGD1 HES5 CBX2 FAM181A PLAAT5 MEX3A PDIA5 SVOPL
